PMC6522544-41467 2019 9937 MOESM7 ESM.xlsx-DANG BOUND BY MYC-Unnamed 0 MYC
Homo sapiens, Enrichr library Rummagene transcription factors

Study: PMC6522544
Set type: gene sets mined from supplementary tables of open-access papers
Resource: https://rummagene.com/

Genes (19):
ARF1, AZIN1, CRADD, CXXC1, EPHX1, H2AC18, H2AC19, IFNGR1, NFKBIL1, OLA1, PEX6, POLH, POLR3G, SFMBT1, SGPL1, SLC25A28, UBL3, VGF, ZNF880
